# decreased susceptibility to induction of seizure by inducing agent

Organism: Mus musculus
Source: Mouse Genome Informatics, Mammalian Phenotype annotations of single-gene genotypes

higher threshold to induction of seizure activity response by an agent that normally can induce uncontrolled electrical activity in the brain, producing a physical convulsion and/or minor change in physical behavior

Genes whose perturbation gives this phenotype (1):
- Iqsec2 (IQ motif and Sec7 domain 2): Iqsec2<em1Frk>/Y PMID:31978606; Iqsec2<em1Frk>/Iqsec2<+> PMID:31978606

Further genes annotated to more specific terms (29):
- Clcn3 (chloride channel, voltage-sensitive 3)
- Slc6a11 (solute carrier family 6 (neurotransmitter transporter, GABA), member 11)
- Grm5 (glutamate receptor, metabotropic 5)
- Ckb (creatine kinase, brain)
- Gria3 (glutamate receptor, ionotropic, AMPA3 (alpha 3))
- Ppp1r9b (protein phosphatase 1, regulatory subunit 9B)
- Kdm1a (lysine (K)-specific demethylase 1A)
- Mapt (microtubule-associated protein tau)
- Slc4a10 (solute carrier family 4, sodium bicarbonate cotransporter-like, member 10)
- Trpc5 (transient receptor potential cation channel, subfamily C, member 5)
- Npy (neuropeptide Y)
- Gabrg2 (gamma-aminobutyric acid type A receptor, subunit gamma 2)
- Fgf22 (fibroblast growth factor 22)
- Slc7a8 (solute carrier family 7 (cationic amino acid transporter, y+ system), member 8)
- Shank3 (SH3 and multiple ankyrin repeat domains 3)
- Grik2 (glutamate receptor, ionotropic, kainate 2 (beta 2))
- Cacna1g (calcium channel, voltage-dependent, T type, alpha 1G subunit)
- Trim3 (tripartite motif-containing 3)
- tmgc61
- Panx1 (pannexin 1)
- Chrnb4 (cholinergic receptor, nicotinic, beta polypeptide 4)
- Scn8a (sodium channel, voltage-gated, type VIII, alpha)
- Sez6 (seizure related gene 6)
- Chrna5 (cholinergic receptor, nicotinic, alpha polypeptide 5)
- Akap5 (A kinase anchor protein 5)
- Jun (Jun proto-oncogene, AP-1 transcription factor subunit)
- Grin1 (glutamate receptor, ionotropic, NMDA1 (zeta 1))
- Mapk10 (mitogen-activated protein kinase 10)
- P2rx6 (purinergic receptor P2X, ligand-gated ion channel, 6)

Identifier: MP:0012348
Parent terms: is a abnormal seizure response to inducing agent
Child terms with annotated genes: decreased susceptibility to pharmacologically induced seizures (30)
